Organism: Danio rerio
Source: FishEnrichr library GO Molecular Function 2018
Set type: genes annotated to a Gene Ontology molecular function

Genes (13):
si:cabz01090193, si:cabz01102082, slc12a1, slc12a10, slc12a2, slc12a3, slc12a4, slc12a5b, slc12a7a, slc12a7b, slc12a8, slc12a9, zgc:153039

Gene list: potassium ion symporter activity (GO:0022820)
